# hereditary ataxia

Organism: Mus musculus
Source: Alliance of Genome Resources disease annotations
Evidence codes: IEA electronic annotation; TAS traceable author statement

A neurodegenerative disease that is characterized by slowly progressive incoordination of gait and often associated with poor coordination of hands, speech, and eye movements.

Associated genes (7):
- Scyl1 (SCY1-like 1 (S. cerevisiae)): implicated, TAS (Scyl1<mdf>) PMID:17571074
- Pitrm1 (pitrilysin metallepetidase 1): implicated via orthology, IEA based on CYM1 (Sce)
- Cacna1e (calcium channel, voltage-dependent, R type, alpha 1E subunit): implicated via orthology, IEA based on cac (Dme)
- Rnf170 (ring finger protein 170): implicated, TAS (Rnf170<Gt(OST104375)Lex>) PMID:26433933
- Atg5 (autophagy related 5): implicated via orthology, IEA based on ATG5 (Hsa), Atg5 (Dme)
- Cacna1a (calcium channel, voltage-dependent, P/Q type, alpha 1A subunit): implicated via orthology, IEA based on cac (Dme)
- Cacna1b (calcium channel, voltage-dependent, N type, alpha 1B subunit): implicated via orthology, IEA based on cac (Dme)

Further genes annotated to more specific terms (189):
Atp2b3, Tbpl1, Atxn7l2, Skor2, Sptbn2, Agtr1b, Becn1, Zfhx2, Il6, Tubb6, Vldlr, Trp53, mt-Nd1, Vamp1, Ano10, Dnajc19, Ppp2r2a, Ift140, Aars1, Pmpca, Caprin1, Vps41, Ankfy1, Pld3, Mre11a,
Fat2, Tdp2, Frmd4a, Atp8a2, Bean1, Pik3r5, Kcna4, Snx14, Trpc3, Vwa3b, Slc18a2, Tubb1, Coq8a, Ca8, Brf1, Prdx3, Syne1, Tubb4a, Coq4, Polr3b, Tubb3, Wwox, Dnmt1, Thg1l, Pdyn,
Snx25, Atr, Atn1, Ppp2r2b, Fgf14, Elovl4, Sptbn1, Dab1, Fxn, Sil1, Mtpap, Tdp1, Tbpl2, Zfhx3, Kcna2, Tmem240, Kcnc3, Scn2a, Sacs, Grid2, Kcna5, Slc1a6, Gemin5, Fmr1, Pnpla6,
Ttpa, Agtr1a, Tubb4b, Slc1a1, Slc1a4, Cwf19l1, Pnpt1, Kcna7, Itpr2, Tubb2a, Bak1, Itpr3, Nptx1, Hdac4, Ttbk2, Sptbn4, Hspa1b, Trp73, Pnpla7, Nkx6-2, Rere, Chp1, Nop56, Cacna1g, Pnkp,
Elovl5, Itpr1, Atxn2, Tubb2b, Aptx, Pcna, Setx, Pum1, Xrcc1, Rubcn, Kcna6, Kcna3, Aars2, Bik, Ccdc88c, Tuba4a, Atxn3, Slc1a7, Atxn1l, Gfpt1, Tpp1, Mme, Ifng, Atxn2l, mt-Atp6,
Atcay, Vps11, Slc1a5, Snx13, Slc1a3, L2hgdh, Rpgrip1l, Atxn7, Wdr81, Kcna10, Vps13a, Slc9a1, Ppp2r2d, Rab3a, Prkcg, Stub1, Afg3l1, Kars1, Cacnb4, Ppp2r2c, Vps13c, Tubb5, Vps13d, Ufm1, Bax,
Polg, Kif1c, Eef2, Mars2, Grm1, Twnk, Gdap2, Samd9l, Hspa1l, Itm2b, Atg7, Msto1, Top1mt, Thap11, Zfhx4, Coq8b, Hspa2, Rnf216, Camta1, S100b, Tgm6, Rfc1, Syt14, Afg3l2, Il2,
Atxn10, Kcnd3, Kcna1, Coa7, Gfpt2, Trp63, Th, Hspa8, Sptb, Tbp, Tardbp, Uba5, Atm, Atxn1

Identifier: DOID:0050951
Synonyms: hereditary ataxias
Parent terms: is a neurodegenerative disease; is a Ataxia
Child terms with annotated genes: cerebellar ataxia (176); spastic ataxia (11); X-linked hereditary ataxia (2); autosomal dominant sensory ataxia 1 (1); episodic ataxia (17)
